Organism: Mus musculus
Source: Alliance of Genome Resources curated wild-type expression
Aspect: anatomical structure

Genes expressed here (42):
- Jag1 (jagged 1): (TS26, RNA in situ) PMID:9858718
- Fut4 (fucosyltransferase 4): (TS20, immunohistochemistry) PMID:8593669
- Prox1 (prospero homeobox 1): (TS21, immunohistochemistry) PMID:30410537
- Msrb3 (methionine sulfoxide reductase B3): (TS21, immunohistochemistry) PMID:24191262; (TS26, immunohistochemistry) PMID:24191262; 2 more
- Hmx3 (H6 homeobox 3): (TS22, RNA in situ) PMID:11091080; (TS21, knock-in reporter) PMID:9435283; 1 more
- Tecta (tectorin alpha): (TS20, RNA in situ) PMID:10023815; (TS21, RNA in situ) PMID:10023815; 1 more
- Rab3a (RAB3A, member RAS oncogene family): (TS23, immunohistochemistry) PMID:9088571
- Tgfb2 (transforming growth factor, beta 2): (TS24, RNA in situ) PMID:10349630; (TS26, RNA in situ) PMID:10349630; 2 more
- Myo6 (myosin VI): (TS20, immunohistochemistry) PMID:23684581; (TS26, immunohistochemistry) PMID:22159122
- Aqp2 (aquaporin 2): (TS20, immunohistochemistry) PMID:11081612
- Gpx2 (glutathione peroxidase 2): (TS24, RNA in situ) PMID:21323725
- Pax2 (paired box 2): (TS21, immunohistochemistry) PMID:11793341; (TS19, immunohistochemistry) PMID:11793341; 1 more
- Macrod2 (mono-ADP ribosylhydrolase 2): (TS22, RNA in situ) PMID:17586838
- Cyp17a1 (cytochrome P450, family 17, subfamily a, polypeptide 1): (TS26, immunohistochemistry) PMID:7588260
- Itga8 (integrin alpha 8): (TS24, immunohistochemistry) PMID:10742111
- Mettl13 (methyltransferase 13, eEF1A lysine and N-terminal methyltransferase): (TS24, RNA in situ) PMID:29408807
- Otog (otogelin): (TS20, immunohistochemistry) PMID:11506947
- Ephb2 (Eph receptor B2): (TS26, immunohistochemistry) PMID:20652952
- Bdnf (brain derived neurotrophic factor): (TS20, RNA in situ) PMID:15817220
- Mdk (midkine): (TS22, immunohistochemistry) PMID:7867507
- Gata2 (GATA binding protein 2): (TS19, RNA in situ) PMID:15499560; (TS22, RNA in situ) PMID:20652952; 4 more
- Hmx2 (H6 homeobox 2): (TS20, RNA in situ) PMID:11091080; (TS22, RNA in situ) PMID:11091080
- Gata3 (GATA binding protein 3): (TS22, RNA in situ) PMID:15499560; (TS21, immunohistochemistry) PMID:11793341; 2 more
- Lrig2 (leucine-rich repeats and immunoglobulin-like domains 2): (TS24, knock-in reporter) PMID:24086156
- Sox10 (SRY (sex determining region Y)-box 10): (TS19, knock-in reporter) PMID:23684581; (TS20, immunohistochemistry) PMID:23684581; 1 more
- Myo7a (myosin VIIA): (TS23, immunohistochemistry) PMID:9278160; (TS23, RNA in situ) PMID:9278160; 15 more
- Syp (synaptophysin): (TS22, immunohistochemistry) PMID:9088571; (TS21, immunohistochemistry) PMID:9088571
- Bcl2 (B cell leukemia/lymphoma 2): (TS25, RNA in situ) PMID:8836552; (TS26, RNA in situ) PMID:8836552; 1 more
- Cyp26b1 (cytochrome P450, family 26, subfamily b, polypeptide 1): (TS20, RNA in situ) PMID:16615129
- Sod1 (superoxide dismutase 1, soluble): (TS25, RNA in situ) PMID:17786570; (TS23, RNA in situ) PMID:17786570; 2 more
- Mir194-1 (microRNA 194-1): (TS23, RNA in situ) PMID:28941704; (TS24, RNA in situ) PMID:20467336
- Notch1 (notch 1): (TS26, RNA in situ) PMID:9858718
- Mir183 (microRNA 183): (TS23, RNA in situ) PMID:19602392; (TS25, RNA in situ) PMID:19602392
- Mir194-2 (microRNA 194-2): (TS23, RNA in situ) PMID:28941704; (TS24, RNA in situ) PMID:20467336
- Sox2 (SRY (sex determining region Y)-box 2): (TS26, immunohistochemistry) PMID:26988140; (TS26, immunohistochemistry) PMID:19427409; 1 more
- Tubb3 (tubulin, beta 3 class III): (TS21, immunohistochemistry) PMID:31918020
- Ptn (pleiotrophin): (TS22, immunohistochemistry) PMID:7867507
- Mir96 (microRNA 96): (TS25, RNA in situ) PMID:19602392; (TS23, RNA in situ) PMID:19602392
- Eya1 (EYA transcriptional coactivator and phosphatase 1): (TS26, RNA in situ) PMID:9020840; (TS21, RNA in situ) PMID:9020840; 1 more
- Hey1 (hairy/enhancer-of-split related with YRPW motif 1): (TS20, RNA in situ) PMID:18291358
- Mir182 (microRNA 182): (TS22, RNA in situ) PMID:21360794; (TS23, RNA in situ) PMID:19602392; 1 more
- Rarb (retinoic acid receptor, beta): (TS22, RNA in situ) PMID:1966045

Structure: vestibular component epithelium
Identifier: EMAPA:32884
Parent terms: is a inner ear epithelium; part of inner ear vestibular component
